Organism: Homo sapiens
Source: Harmonizome dataset GO Biological Process Annotations
Set type: biological process
Association: gene-biological process associations from curated gene annotations
Measurement: association by literature curation

Genes (210):
ABL2, ACSL6, ACTR3, ADCYAP1, AGRN, AMIGO1, ANAPC2, ANKRD1, APC, APOE, AQP1, ARAP1, ARHGAP35, ARHGDIA, ARHGEF7, ARPC2, ARSB, ATF1, ATP8A2, AVIL, BBS4, BCAS3, BMP5, BMP7, BMPR2,
BRK1, C15orf62, CAMK1, CAMK1D, CAMK2B, CAPRIN1, CAPRIN2, CARMIL1, CBFA2T2, CCL19, CCL21, CCR7, CDC42, CDC42EP1, CDC42EP2, CDC42EP3, CDC42EP4, CDC42EP5, CDC50A, CDH4, CDKL3, CDKL5, CLRN1, CNR1, CNTN1,
COBL, CORO1B, CPEB3, CRP, CUL7, CUX1, CUX2, CXCL12, DAB2IP, DCC, DIXDC1, DPYSL3, DSCAM, DVL1, ENC1, EPHA3, EPHA4, EPS8L1, EPS8L2, ESPN, F2RL1, FBXW8, FES, FEZ1, FGFR1,
FIG4, FKBP1B, FN1, FNBP1L, FUZ, FYN, GOLGA4, GPM6A, GPRASP3, GPRC5B, GSK3B, HAP1, HGF, HRAS, IL1RAPL1, IL2, ILK, ISLR2, IST1, ITGA2, ITGA3, ITGB1, ITPKA, KATNB1, KIDINS220,
KIT, LCN2, LIMK1, LPAR1, LPAR3, LRP8, LTK, LYN, MACF1, MAGI2, MAP1B, MAPT, MARK2, MEGF8, METRN, MIEN1, MOB2, MTOR, MYO3A, MYO3B, NCKAP1, NDEL1, NDNF, NDRG4, NEFL,
NEGR1, NEURL1, NGF, NGFR, NLGN1, NPTN, NRP1, NTN1, NTRK1, NTRK2, NTRK3, NUMBL, OBSL1, PACSIN1, PAFAH1B1, PAK3, PALM, PFN1, PLK5, PLXNB1, PLXNB2, PRKCI, PRKD1, PROM2, PSEN1,
PTK2B, PTK6, PTK7, PTPRD, RAB11A, RAB8B, RAC1, RAC2, RALA, RAP1A, RAPGEF1, RAPGEF2, RELN, RET, RHOA, RHOQ, RND2, ROBO1, ROBO2, RREB1, SCARF1, SCN1B, SEMA4D, SEMA5A, SEMA7A,
SERPINF1, SETX, SEZ6, SHANK1, SHANK3, SHOX2, SKIL, SLIT2, SMAD1, SNX3, SPHK1, SRF, SS18L1, STK11, STK25, STMN2, TENM1, TENM3, TGFB3, TGFBR1, TIAM1, TNFRSF12A, TRIM67, TRPV2, TWF2,
UBE2V2, VEGFA, VLDLR, WASF2, WASHC1, WASL, WNT1, WNT3, WNT3A, WNT5A

Gene list: positive regulation of cell projection organization
Any process that activates or increases the frequency, rate or extent of the process involved in the formation, arrangement of constituent parts, or disassembly of cell projections. (Gene Ontology, GO_0031346)
Link: http://amigo.geneontology.org/amigo/term/GO:0031346
